Disease: familial male-limited precocious puberty
Species: Caenorhabditis elegans
Database: Alliance of Genome Resources disease annotations
Description: An endocrine system disease characterized by onset in early childhood of accelerated growth, early development of secondary sexual characteristics, and reduced adult height in males only that has material basis in heterozygous mutation in the LHCGR gene on chromosome 2p16.3.
Identifier: DOID:0111545
Synonyms: familial gonadotrophin-independent sexual precocity; familial gonadotropin-independent male-limited sexual precocity; familial gonadotropin-independent sexual precocity; familial precocious puberty; familial testotoxicosis; FMPP
Parent terms: is a autosomal dominant disease; is a Precocious Puberty
Evidence codes: IEA electronic annotation

Associated genes (1):
- fshr-1 (G-protein coupled receptors family 1 profile domain-containing protein): implicated via orthology, IEA based on LHCGR (Hsa)
